PHYH (Homo sapiens): relations recorded in curated interaction databases

PHYH interacts with ABCD3 (IntAct) [PMID 17353931]; ABHD17C (IntAct) [PMID 32814053]; ACOX1 (BioGRID) [PMID 33961781]; ACSL6 (HPRD) [PMID 12767919]; AGPS (BioGRID) [PMID 34079125]; APP (BioGRID) [PMID 21832049]; ASIC4 (IntAct) [PMID 32814053]; C6orf226 (IntAct/BioGRID) [PMID 28514442, 33961781]; CAT (IntAct/BioGRID) [PMID 29568061]; CDC23 (IntAct) [PMID 32814053]; CLUH (BioGRID) [PMID 33961781]; COPS3 (IntAct/BioGRID) [PMID 17353931, 32814053]; CRLF3 (IntAct) [PMID 32814053]; EDRF1 (IntAct) [PMID 32814053]; ELAVL1 (BioGRID) [PMID 19322201]; EPHB2 (IntAct) [PMID 32814053]; F8 (BioGRID/HPRD) [PMID 11574539]; FAM9B (IntAct/BioGRID) [PMID 25416956, 25910212, 31515488]; FKBP4 (BioGRID/HPRD) [PMID 10051602]; GNPAT (BioGRID) [PMID 33961781]; HSD17B4 (BioGRID) [PMID 33961781]; KLHL20 (IntAct) [PMID 32814053]; LHX6 (IntAct) [PMID 32814053]; MAGEA11 (IntAct/BioGRID/HPRD) [PMID 16189514, 32296183]; MALT1 (IntAct) [PMID 32814053].
PHYH interacts with NANOS1 (BioGRID) [PMID 33961781]; OTUD7B (IntAct) [PMID 32814053]; PATJ (BioGRID) [PMID 32296183]; PBLD (BioGRID) [PMID 35831314]; PEX14 (BioGRID) [PMID 33961781]; PEX5 (BioGRID) [PMID 33961781]; PEX7 (BioGRID/HPRD) [PMID 9326939, 33961781]; PHYHIP (HPRD) [PMID 10686344]; PIAS1 (IntAct) [PMID 32814053]; PTH2R (IntAct) [PMID 17353931]; RNF112 (IntAct) [PMID 32814053]; RNF167 (IntAct) [PMID 17353931]; SIRPA (BioGRID) [PMID 19299420]; SPMIP4 (IntAct) [PMID 32814053]; TOM1L1 (IntAct/BioGRID/HPRD) [PMID 16169070]; TRAF5 (IntAct) [PMID 32814053]; TRIM74 (IntAct) [PMID 32814053]; WRAP73 (IntAct/BioGRID) [PMID 17353931].